# regulation of extracellular matrix disassembly (GO:0010715)

Organism: Homo sapiens
Source: miEAA, GO Annotations indirect mature

microRNAs (138):
- hsa-let-7g-5p
- hsa-miR-1-3p
- hsa-miR-1183
- hsa-miR-1286
- hsa-miR-129-1-3p
- hsa-miR-129-2-3p
- hsa-miR-1321
- hsa-miR-15a-5p
- hsa-miR-15b-5p
- hsa-miR-16-5p
- hsa-miR-1827
- hsa-miR-1909-3p
- hsa-miR-1910-3p
- hsa-miR-195-5p
- hsa-miR-199a-5p
- hsa-miR-199b-5p
- hsa-miR-205-5p
- hsa-miR-2053
- hsa-miR-21-5p
- hsa-miR-214-3p
- hsa-miR-23a-5p
- hsa-miR-23b-5p
- hsa-miR-302a-3p
- hsa-miR-302a-5p
- hsa-miR-302b-3p
- hsa-miR-302c-3p
- hsa-miR-302d-3p
- hsa-miR-302e
- hsa-miR-3119
- hsa-miR-3125
- hsa-miR-3136-5p
- hsa-miR-3151-5p
- hsa-miR-3152-3p
- hsa-miR-335-5p
- hsa-miR-338-5p
- hsa-miR-3612
- hsa-miR-3619-5p
- hsa-miR-3663-3p
- hsa-miR-3667-3p
- hsa-miR-3689d
- hsa-miR-372-3p
- hsa-miR-373-3p
- hsa-miR-3916
- hsa-miR-3928-3p
- hsa-miR-424-5p
- hsa-miR-4257
- hsa-miR-4439
- hsa-miR-4447
- hsa-miR-4472
- hsa-miR-4474-5p
- hsa-miR-4510
- hsa-miR-4513
- hsa-miR-454-5p
- hsa-miR-4637
- hsa-miR-4645-5p
- hsa-miR-4650-5p
- hsa-miR-4673
- hsa-miR-4687-5p
- hsa-miR-4691-5p
- hsa-miR-4695-5p
- hsa-miR-4704-3p
- hsa-miR-4716-3p
- hsa-miR-4722-5p
- hsa-miR-4723-5p
- hsa-miR-4732-3p
- hsa-miR-4739
- hsa-miR-4756-5p
- hsa-miR-491-5p
- hsa-miR-497-5p
- hsa-miR-506-5p
- hsa-miR-5189-3p
- hsa-miR-519a-3p
- hsa-miR-519b-3p
- hsa-miR-519c-3p
- hsa-miR-520a-3p
- hsa-miR-520b-3p
- hsa-miR-520c-3p
- hsa-miR-520d-3p
- hsa-miR-520e-3p
- hsa-miR-520f-5p
- hsa-miR-545-3p
- hsa-miR-548a-3p
- hsa-miR-548ar-3p
- hsa-miR-548az-3p
- hsa-miR-548e-3p
- hsa-miR-548f-3p
- hsa-miR-548g-3p
- hsa-miR-5582-3p
- hsa-miR-569
- hsa-miR-5698
- hsa-miR-6127
- hsa-miR-6129
- hsa-miR-6130
- hsa-miR-6133
- hsa-miR-618
- hsa-miR-633
- hsa-miR-645
- hsa-miR-650
- hsa-miR-6501-3p
- hsa-miR-6510-5p
- hsa-miR-6511a-5p
- hsa-miR-6722-3p
- hsa-miR-6734-3p
- hsa-miR-6742-5p
- hsa-miR-6749-3p
- hsa-miR-6756-3p
- hsa-miR-6759-3p
- hsa-miR-6779-3p
- hsa-miR-6792-3p
- hsa-miR-6794-5p
- hsa-miR-6796-5p
- hsa-miR-6798-5p
- hsa-miR-6799-5p
- hsa-miR-6817-3p
- hsa-miR-6825-5p
- hsa-miR-6826-3p
- hsa-miR-6838-5p
- hsa-miR-6847-5p
- hsa-miR-6851-5p
- hsa-miR-6855-3p
- hsa-miR-6857-3p
- hsa-miR-6859-5p
- hsa-miR-6868-3p
- hsa-miR-6870-5p
- hsa-miR-6871-3p
- hsa-miR-6873-3p
- hsa-miR-6873-5p
- hsa-miR-6883-3p
- hsa-miR-6895-3p
- hsa-miR-7110-3p
- hsa-miR-7111-5p
- hsa-miR-761
- hsa-miR-7976
- hsa-miR-8066
- hsa-miR-873-5p
- hsa-miR-892c-5p
- hsa-miR-9-5p
- hsa-miR-943
